Organism: Homo sapiens
Source: Enrichr library Jensen COMPARTMENTS
Set type: proteins located in a subcellular compartment
Resource: http://compartments.jensenlab.org/

Genes (129):
ABCA7, ADGRE2, ADORA1, AIF1, AIF1L, AKT2, AMPH, ANK1, ANTXR1, APC, APC2, ARF4, ARHGAP44, ARHGEF2, ARHGEF4, ATF4, ATP2B1, BMX, C2CD5, CDC42, CDKL5, CFL1, CIB1, CLASP2, CSPG4,
DDN, DIAPH1, DLC1, DNM2, DPP4, EEF1A1, EPB41L3, EPB41L5, EPHA2, EPS8, EPS8L1, EPS8L2, EZR, FAP, FERMT1, FERMT2, FGD2, FGD5, FGR, GABARAPL1, GABRG2, GPER1, GRIA1, HIP1R, HPCA,
IFIT5, INPP5K, ITGA8, ITGAV, ITGB1, ITGB3, KANK1, KCNA2, KCNC1, KCNC2, KCNC3, KCNH1, KCNJ11, KSR1, LAMP5, LCP1, MACF1, MAPK8IP3, MYO1C, MYO1D, MYO1G, MYO6, NCKAP1, NF2, NME1,
NRG1, OPRD1, OPRM1, PACSIN1, PACSIN2, PAK1, PALM, PDE4A, PDE9A, PDPN, PDXP, PIEZO1, PIP5K1A, PIP5K1C, PLA2G4F, PLEK, PLEK2, PLEKHA1, PLEKHO1, PTPRJ, PTPRK, RAC1, RASGRP2, RIGI, ROBO2,
RPS3, SCIMP, SGCE, SH3YL1, SHISA9, SHPK, SLC1A2, SLC39A6, SNTG1, SPATA13, SPRY2, SPRY4, SPTBN1, SRC, SYNE2, TACR3, TESC, THEM4, TIAM1, TIRAP, TLN1, TPM1, TRPV1, TRPV4, TWF1,
UNC5A, VASP, WLS, WWC1

Gene set: Leading edge membrane
